# Distal muscular dystrophy

Organism: Homo sapiens
Source: miEAA, MNDR precursor

microRNAs (526):
hsa-let-7a-1, hsa-let-7a-2, hsa-let-7a-3, hsa-let-7b, hsa-let-7c, hsa-let-7d, hsa-let-7e, hsa-let-7f-1, hsa-let-7f-2, hsa-let-7g, hsa-let-7i, hsa-mir-1-1, hsa-mir-1-2, hsa-mir-100, hsa-mir-101-1, hsa-mir-101-2, hsa-mir-103a-1, hsa-mir-103a-2, hsa-mir-103b-1, hsa-mir-103b-2, hsa-mir-105-1, hsa-mir-105-2, hsa-mir-106a, hsa-mir-106b, hsa-mir-107,
hsa-mir-10a, hsa-mir-10b, hsa-mir-1179, hsa-mir-1181, hsa-mir-1183, hsa-mir-1202, hsa-mir-1207, hsa-mir-122, hsa-mir-1224, hsa-mir-1227, hsa-mir-1228, hsa-mir-1229, hsa-mir-1231, hsa-mir-1233-1, hsa-mir-1233-2, hsa-mir-1234, hsa-mir-124-1, hsa-mir-124-2, hsa-mir-124-3, hsa-mir-1245a, hsa-mir-1245b, hsa-mir-1246, hsa-mir-1249, hsa-mir-1256, hsa-mir-1258,
hsa-mir-125a, hsa-mir-125b-1, hsa-mir-125b-2, hsa-mir-126, hsa-mir-1260a, hsa-mir-1266, hsa-mir-127, hsa-mir-1271, hsa-mir-1273c, hsa-mir-1275, hsa-mir-128-1, hsa-mir-128-2, hsa-mir-1285-1, hsa-mir-1285-2, hsa-mir-1286, hsa-mir-129-1, hsa-mir-129-2, hsa-mir-1290, hsa-mir-1293, hsa-mir-1296, hsa-mir-1297, hsa-mir-1299, hsa-mir-1301, hsa-mir-1302-1, hsa-mir-1302-2,
hsa-mir-1302-3, hsa-mir-1302-4, hsa-mir-1302-5, hsa-mir-1302-6, hsa-mir-1302-7, hsa-mir-1302-8, hsa-mir-1303, hsa-mir-1305, hsa-mir-130a, hsa-mir-130b, hsa-mir-132, hsa-mir-1322, hsa-mir-1323, hsa-mir-133a-1, hsa-mir-133a-2, hsa-mir-134, hsa-mir-135a-1, hsa-mir-135a-2, hsa-mir-135b, hsa-mir-136, hsa-mir-138-1, hsa-mir-138-2, hsa-mir-139, hsa-mir-140, hsa-mir-141,
hsa-mir-142, hsa-mir-143, hsa-mir-144, hsa-mir-145, hsa-mir-1469, hsa-mir-146a, hsa-mir-146b, hsa-mir-1471, hsa-mir-147a, hsa-mir-147b, hsa-mir-148a, hsa-mir-148b, hsa-mir-149, hsa-mir-150, hsa-mir-151a, hsa-mir-151b, hsa-mir-152, hsa-mir-153-1, hsa-mir-153-2, hsa-mir-154, hsa-mir-155, hsa-mir-15a, hsa-mir-15b, hsa-mir-16-1, hsa-mir-16-2,
hsa-mir-17, hsa-mir-181a-1, hsa-mir-181a-2, hsa-mir-181b-1, hsa-mir-181b-2, hsa-mir-181c, hsa-mir-181d, hsa-mir-182, hsa-mir-1827, hsa-mir-183, hsa-mir-184, hsa-mir-185, hsa-mir-186, hsa-mir-187, hsa-mir-188, hsa-mir-18a, hsa-mir-18b, hsa-mir-1909, hsa-mir-190a, hsa-mir-190b, hsa-mir-191, hsa-mir-1915, hsa-mir-192, hsa-mir-193a, hsa-mir-193b,
hsa-mir-194-1, hsa-mir-194-2, hsa-mir-195, hsa-mir-196a-1, hsa-mir-196a-2, hsa-mir-196b, hsa-mir-197, hsa-mir-198, hsa-mir-199a-1, hsa-mir-199a-2, hsa-mir-199b, hsa-mir-19a, hsa-mir-19b-1, hsa-mir-19b-2, hsa-mir-200a, hsa-mir-200b, hsa-mir-200c, hsa-mir-202, hsa-mir-204, hsa-mir-205, hsa-mir-206, hsa-mir-208a, hsa-mir-208b, hsa-mir-20a, hsa-mir-20b,
hsa-mir-21, hsa-mir-210, hsa-mir-211, hsa-mir-2110, hsa-mir-212, hsa-mir-214, hsa-mir-215, hsa-mir-216a, hsa-mir-216b, hsa-mir-217, hsa-mir-218-1, hsa-mir-218-2, hsa-mir-22, hsa-mir-221, hsa-mir-222, hsa-mir-223, hsa-mir-224, hsa-mir-2355, hsa-mir-23a, hsa-mir-23b, hsa-mir-24-1, hsa-mir-24-2, hsa-mir-25, hsa-mir-26a-1, hsa-mir-26a-2,
hsa-mir-26b, hsa-mir-27a, hsa-mir-27b, hsa-mir-28, hsa-mir-2861, hsa-mir-296, hsa-mir-297, hsa-mir-298, hsa-mir-299, hsa-mir-29a, hsa-mir-29b-1, hsa-mir-29b-2, hsa-mir-29c, hsa-mir-300, hsa-mir-301a, hsa-mir-301b, hsa-mir-302a, hsa-mir-302b, hsa-mir-302c, hsa-mir-302d, hsa-mir-302e, hsa-mir-302f, hsa-mir-30a, hsa-mir-30b, hsa-mir-30c-1,
hsa-mir-30c-2, hsa-mir-30d, hsa-mir-30e, hsa-mir-31, hsa-mir-3130-1, hsa-mir-3130-2, hsa-mir-3148, hsa-mir-3151, hsa-mir-3163, hsa-mir-3179-1, hsa-mir-3179-2, hsa-mir-3179-3, hsa-mir-3186, hsa-mir-3196, hsa-mir-32, hsa-mir-320a, hsa-mir-320b-1, hsa-mir-320b-2, hsa-mir-320c-1, hsa-mir-320c-2, hsa-mir-320d-1, hsa-mir-320d-2, hsa-mir-320e, hsa-mir-323a, hsa-mir-323b,
hsa-mir-324, hsa-mir-325, hsa-mir-326, hsa-mir-328, hsa-mir-329-1, hsa-mir-329-2, hsa-mir-330, hsa-mir-331, hsa-mir-335, hsa-mir-337, hsa-mir-338, hsa-mir-339, hsa-mir-33a, hsa-mir-33b, hsa-mir-340, hsa-mir-342, hsa-mir-345, hsa-mir-346, hsa-mir-34a, hsa-mir-34b, hsa-mir-34c, hsa-mir-361, hsa-mir-362, hsa-mir-363, hsa-mir-365a,
hsa-mir-365b, hsa-mir-367, hsa-mir-369, hsa-mir-370, hsa-mir-371a, hsa-mir-372, hsa-mir-373, hsa-mir-374a, hsa-mir-374b, hsa-mir-375, hsa-mir-376a-1, hsa-mir-376a-2, hsa-mir-376b, hsa-mir-376c, hsa-mir-377, hsa-mir-378a, hsa-mir-378b, hsa-mir-378c, hsa-mir-378d-1, hsa-mir-378d-2, hsa-mir-378e, hsa-mir-378f, hsa-mir-378g, hsa-mir-378h, hsa-mir-378i,
hsa-mir-379, hsa-mir-381, hsa-mir-382, hsa-mir-383, hsa-mir-384, hsa-mir-3940, hsa-mir-409, hsa-mir-410, hsa-mir-411, hsa-mir-421, hsa-mir-422a, hsa-mir-423, hsa-mir-424, hsa-mir-425, hsa-mir-4257, hsa-mir-429, hsa-mir-4306, hsa-mir-431, hsa-mir-432, hsa-mir-433, hsa-mir-448, hsa-mir-449a, hsa-mir-449b, hsa-mir-449c, hsa-mir-450a-1,
hsa-mir-450a-2, hsa-mir-450b, hsa-mir-451a, hsa-mir-451b, hsa-mir-452, hsa-mir-454, hsa-mir-455, hsa-mir-483, hsa-mir-484, hsa-mir-485, hsa-mir-487a, hsa-mir-487b, hsa-mir-488, hsa-mir-489, hsa-mir-490, hsa-mir-491, hsa-mir-492, hsa-mir-493, hsa-mir-494, hsa-mir-495, hsa-mir-497, hsa-mir-498, hsa-mir-499a, hsa-mir-499b, hsa-mir-500b,
hsa-mir-501, hsa-mir-502, hsa-mir-503, hsa-mir-504, hsa-mir-505, hsa-mir-506, hsa-mir-507, hsa-mir-508, hsa-mir-509-1, hsa-mir-509-2, hsa-mir-509-3, hsa-mir-510, hsa-mir-512-1, hsa-mir-512-2, hsa-mir-513a-1, hsa-mir-513a-2, hsa-mir-513b, hsa-mir-513c, hsa-mir-514a-1, hsa-mir-514a-2, hsa-mir-514a-3, hsa-mir-515-1, hsa-mir-515-2, hsa-mir-516a-1, hsa-mir-516a-2,
hsa-mir-516b-1, hsa-mir-516b-2, hsa-mir-517a, hsa-mir-517c, hsa-mir-518a-1, hsa-mir-518a-2, hsa-mir-518b, hsa-mir-518c, hsa-mir-518e, hsa-mir-518f, hsa-mir-519a-1, hsa-mir-519a-2, hsa-mir-519b, hsa-mir-519c, hsa-mir-519d, hsa-mir-519e, hsa-mir-520a, hsa-mir-520b, hsa-mir-520c, hsa-mir-520d, hsa-mir-520e, hsa-mir-520f, hsa-mir-520g, hsa-mir-520h, hsa-mir-521-1,
hsa-mir-521-2, hsa-mir-522, hsa-mir-523, hsa-mir-524, hsa-mir-525, hsa-mir-526a-1, hsa-mir-526a-2, hsa-mir-526b, hsa-mir-527, hsa-mir-532, hsa-mir-539, hsa-mir-542, hsa-mir-544a, hsa-mir-544b, hsa-mir-548a-1, hsa-mir-548a-2, hsa-mir-548a-3, hsa-mir-548b, hsa-mir-548c, hsa-mir-548d-1, hsa-mir-548d-2, hsa-mir-550a-1, hsa-mir-550a-2, hsa-mir-550a-3, hsa-mir-550b-1,
hsa-mir-550b-2, hsa-mir-551a, hsa-mir-552, hsa-mir-557, hsa-mir-561, hsa-mir-564, hsa-mir-567, hsa-mir-569, hsa-mir-570, hsa-mir-571, hsa-mir-572, hsa-mir-574, hsa-mir-575, hsa-mir-577, hsa-mir-583, hsa-mir-584, hsa-mir-590, hsa-mir-591, hsa-mir-592, hsa-mir-593, hsa-mir-595, hsa-mir-596, hsa-mir-598, hsa-mir-599, hsa-mir-601,
hsa-mir-602, hsa-mir-603, hsa-mir-605, hsa-mir-608, hsa-mir-610, hsa-mir-612, hsa-mir-614, hsa-mir-615, hsa-mir-616, hsa-mir-617, hsa-mir-621, hsa-mir-622, hsa-mir-624, hsa-mir-625, hsa-mir-628, hsa-mir-629, hsa-mir-630, hsa-mir-632, hsa-mir-633, hsa-mir-636, hsa-mir-637, hsa-mir-638, hsa-mir-640, hsa-mir-642a, hsa-mir-642b,
hsa-mir-646, hsa-mir-647, hsa-mir-648, hsa-mir-650, hsa-mir-652, hsa-mir-655, hsa-mir-657, hsa-mir-658, hsa-mir-659, hsa-mir-660, hsa-mir-661, hsa-mir-663a, hsa-mir-663b, hsa-mir-668, hsa-mir-671, hsa-mir-675, hsa-mir-7-1, hsa-mir-7-2, hsa-mir-7-3, hsa-mir-708, hsa-mir-711, hsa-mir-718, hsa-mir-744, hsa-mir-758, hsa-mir-760,
hsa-mir-765, hsa-mir-766, hsa-mir-767, hsa-mir-873, hsa-mir-874, hsa-mir-885, hsa-mir-9-1, hsa-mir-9-2, hsa-mir-9-3, hsa-mir-922, hsa-mir-92a-1, hsa-mir-92a-2, hsa-mir-92b, hsa-mir-93, hsa-mir-933, hsa-mir-938, hsa-mir-941-1, hsa-mir-941-3, hsa-mir-941-4, hsa-mir-942, hsa-mir-944, hsa-mir-95, hsa-mir-96, hsa-mir-98, hsa-mir-99a,
hsa-mir-99b
